Organism: Homo sapiens
Source: Harmonizome dataset GeneRIF Biological Term Annotations
Set type: biological term
Association: gene-biological term associations from literature-supported statements describing functions of genes
Measurement: association by literature curation

Genes (12):
- LPA (lipoprotein(a))
- ALDH2 (aldehyde dehydrogenase 2 family member)
- APOE (apolipoprotein E)
- XRCC1 (X-ray repair cross complementing 1)
- HTRA1 (HtrA serine peptidase 1)
- CRP (C-reactive protein)
- ALOX5AP (arachidonate 5-lipoxygenase activating protein)
- IL6 (interleukin 6)
- CASP3 (caspase 3)
- NOTCH3 (notch receptor 3)
- NPPB (natriuretic peptide B)
- APEX1 (apurinic/apyrimidinic endodeoxyribonuclease 1)

Gene list: infarcts
